CRHR1 (Homo sapiens): relations recorded in curated interaction databases

CRHR1 interacts with ARRB1 (BioGRID) [PMID 16412099]; ARRB2 (BioGRID) [PMID 16412099]; CALM1 (BIND/HPRD) [PMID 15670850]; CALM2 (BIND/IntAct/HPRD) [PMID 15670850]; CALM3 (BIND/HPRD) [PMID 15670850]; CRH (IntAct/BioGRID/HPRD) [PMID 9178757, 9423932, 10598591, 18801728, 19124613, 20966082]; DLG1 (IntAct/BioGRID) [PMID 23576434, 29144123, 30126976]; DLG4 (BioGRID) [PMID 23576434, 26898829]; GNAI1 (BioGRID/HPRD) [PMID 10598591]; GNAI2 (IntAct) [PMID 22247544]; GNAO1 (BioGRID/HPRD) [PMID 10598591]; GNAQ (BioGRID/HPRD) [PMID 10598591]; GNAS (BioGRID/HPRD) [PMID 10598591]; GOPC (BioGRID) [PMID 23576434]; LBP (BioGRID) [PMID 9423932, 11416224, 12110614]; MAGI1 (BioGRID) [PMID 23576434]; MAGI2 (BioGRID) [PMID 23576434]; MAGI3 (BioGRID) [PMID 23576434]; MPDZ (BioGRID) [PMID 23576434]; PDZK1 (BioGRID) [PMID 23576434]; PTPN13 (BioGRID) [PMID 23576434]; SCRIB (IntAct) [PMID 29144123, 30126976]; SRPK1 (IntAct/BioGRID) [PMID 23602568]; UCN (IntAct/BioGRID/HPRD) [PMID 8612563, 9423932, 20966082]; UCN3 (HPRD) [PMID 11416224].